Distal upper limb muscle weakness
Homo sapiens, Human Phenotype Ontology gene annotations

Reduced strength of the distal musculature of the arms.

Identifier: HP:0008959
Parent terms: is a Distal muscle weakness; is a Upper limb muscle weakness

Genes with this phenotype in their diseases (56):
- ABCD3 (ATP binding cassette subfamily D member 3): (OMIM:621446, 16/21); Oculopharyngodistal myopathy (ORPHA:98897, occasional)
- ADSS1 (adenylosuccinate synthase 1): myopathy, distal, 5 (OMIM:617030, 4/4); Adenylosuccinate synthetase-like 1-related distal myopathy (ORPHA:482601, frequent)
- ARHGAP19 (Rho GTPase activating protein 19): Charcot-Marie-Tooth disease type 2KK (OMIM:621466, 1/1)
- ATP1A2 (ATPase Na+/K+ transporting subunit alpha 2): Familial or sporadic hemiplegic migraine (ORPHA:569, occasional)
- BAG3 (BAG cochaperone 3): Charcot-Marie-Tooth disease axonal type 2JJ (OMIM:621095, 1/5)
- CACNA1A (calcium voltage-gated channel subunit alpha1 A): Familial or sporadic hemiplegic migraine (ORPHA:569, occasional)
- CADM3 (cell adhesion molecule 3): Charcot-Marie-Tooth disease, axonal, type 2FF (OMIM:619519, 1/4)
- COQ7 (coenzyme Q7, hydroxylase): autosomal recessive distal hereditary motor neuronopathy 9 (OMIM:620402, 6/6)
- COX18 (cytochrome c oxidase assembly factor COX18): Charcot-Marie-tooth disease axonal type 2MM (OMIM:621488, 6/7)
- DDHD2 (DDHD domain containing 2): hereditary spastic paraplegia 54 (OMIM:615033, 3/12)
- DNMT3B (DNA methyltransferase 3 beta): Facioscapulohumeral dystrophy (ORPHA:269, frequent)
- DUX4 (double homeobox 4): Facioscapulohumeral dystrophy (ORPHA:269, frequent)
- DUX4L1 (double homeobox 4 like 1 (pseudogene)): Facioscapulohumeral dystrophy (ORPHA:269, frequent)
- DYSF (dysferlin): Dysferlin-related limb-girdle muscular dystrophy R2 (ORPHA:268, very rare)
- FBLN5 (fibulin 5): Charcot-Marie-Tooth disease, demyelinating, IIA 1H (OMIM:619764, 10/15)
- FLNC (filamin C): FLNC-related handgrip and calf weakness-distal myopathy (ORPHA:63273, occasional)
- FRG1 (FSHD region gene 1): Facioscapulohumeral dystrophy (ORPHA:269, frequent)
- GDAP1 (ganglioside induced differentiation associated protein 1): Autosomal recessive Charcot-Marie-Tooth disease with hoarseness (ORPHA:101097, very frequent)
- GIPC1 (GIPC PDZ domain containing family member 1): Oculopharyngodistal myopathy (ORPHA:98897, occasional)
- GMPPB (GDP-mannose pyrophosphorylase B): GMPPB-related limb-girdle muscular dystrophy R19 (ORPHA:363623, occasional)
- GNB4 (G protein subunit beta 4): Charcot-Marie-Tooth disease dominant intermediate F (OMIM:615185, 1/7)
- HARS1 (histidyl-tRNA synthetase 1): Autosomal dominant Charcot-Marie-Tooth disease type 2W (ORPHA:488333, very frequent)
- HK1 (hexokinase 1): Charcot-Marie-Tooth disease type 4G (ORPHA:99953, frequent); Charcot-Marie-Tooth disease type 4G (OMIM:605285, 21/21)
- HSPB3 (heat shock protein family B (small) member 3): neuronopathy, distal hereditary motor, type 2C (OMIM:613376, 2/2)
- JAG2 (jagged canonical Notch ligand 2): muscular dystrophy, limb-girdle, autosomal recessive 27 (OMIM:619566, 15/23)
- JPH1 (junctophilin 1): congenital myopathy 25 (OMIM:620964, 4/4)
- LMNA (lamin A/C): Emery-Dreifuss muscular dystrophy 2, autosomal dominant (OMIM:181350, 17/41); Charcot-Marie-Tooth disease type 2B1 (ORPHA:98856, frequent)
- LRP12 (LDL receptor related protein 12): Oculopharyngodistal myopathy (ORPHA:98897, occasional)
- MLIP (muscular LMNA interacting protein): myopathy with myalgia, increased serum creatine kinase, and with or without episodic rhabdomyolysis 1 (OMIM:620138, 1/1)
- MME (membrane metalloendopeptidase): Spinocerebellar ataxia type 43 (ORPHA:497764, very frequent)
- MORC2 (MORC family CW-type zinc finger 2): Autosomal dominant Charcot-Marie-Tooth disease type 2Z (ORPHA:466768, occasional)
- NDRG1 (N-myc downstream regulated 1): Charcot-Marie-Tooth disease type 4D (ORPHA:99950, occasional)
- NEFL (neurofilament light chain): Charcot-Marie-Tooth disease type 2E (OMIM:607684, 1/2)
- NOTCH2NLC (notch 2 N-terminal like C): Oculopharyngodistal myopathy (ORPHA:98897, occasional)
- NUTM2B-AS1 (NUTM2B antisense RNA 1): Oculopharyngodistal myopathy (ORPHA:98897, occasional)
- PRRT2 (proline rich transmembrane protein 2): Familial or sporadic hemiplegic migraine (ORPHA:569, occasional)
- RILPL1 (Rab interacting lysosomal protein like 1): Oculopharyngodistal myopathy (ORPHA:98897, occasional)
- RTN2 (reticulon 2): neuronopathy, distal hereditary motor, autosomal recessive 11, with spasticity (OMIM:620854, 13/13)
- RYR1 (ryanodine receptor 1): Moderate multiminicore disease with hand involvement (ORPHA:178145, frequent)
- SBF2 (SET binding factor 2): Charcot-Marie-Tooth disease type 4B2 (ORPHA:99956, very frequent)
- SCN1A (sodium voltage-gated channel alpha subunit 1): Familial or sporadic hemiplegic migraine (ORPHA:569, occasional)
- SMCHD1 (structural maintenance of chromosomes flexible hinge domain containing 1): Facioscapulohumeral dystrophy (ORPHA:269, frequent)
- SMPX (small muscle protein X-linked): myopathy, distal, 7, adult-onset, X-linked (OMIM:301075, 7/10)
- SNUPN (snurportin 1): muscular dystrophy, limb-girdle, autosomal recessive 29 (OMIM:620793, 17/21)
- SORD (sorbitol dehydrogenase): neuronopathy, distal hereditary motor, autosomal recessive 8 (OMIM:618912, 26/44)
- SPG11 (SPG11 vesicle trafficking associated, spatacsin): Charcot-Marie-Tooth disease axonal type 2X (OMIM:616668, 16/29)
- SPTLC2 (serine palmitoyltransferase long chain base subunit 2): neuropathy, hereditary sensory and autonomic, type 1C (OMIM:613640, 2/2)
- SQSTM1 (sequestosome 1): Distal myopathy, Welander type (ORPHA:603, very frequent)
- TIA1 (TIA1 cytotoxic granule associated RNA binding protein): Distal myopathy, Welander type (ORPHA:603, very frequent)
- TNR (tenascin R): neurodevelopmental disorder, nonprogressive, with spasticity and transient opisthotonus (OMIM:619653, 1/1)
- TRPV4 (transient receptor potential cation channel subfamily V member 4): Charcot-Marie-Tooth disease axonal type 2C (OMIM:606071, 14/42)
- TTN (titin): Tibial muscular dystrophy (ORPHA:609, very rare)
- TUBA4A (tubulin alpha 4a): congenital myopathy 26 (OMIM:621225, 2/2)
- VCP (valosin containing protein): Autosomal dominant Charcot-Marie-Tooth disease type 2Y (ORPHA:435387, frequent); Charcot-Marie-Tooth disease type 2Y (OMIM:616687, 4/5)
- VWA1 (von Willebrand factor A domain containing 1): neuronopathy, distal hereditary motor, autosomal recessive 7 (OMIM:619216, 8/17)
- WARS1 (tryptophanyl-tRNA synthetase 1): neuronopathy, distal hereditary motor, type 9 (OMIM:617721, 7/7)

Genes in whose patients this phenotype was looked for and not seen (2):
- ANO5 (anoctamin 5): Miyoshi muscular dystrophy 3 (OMIM:613319, 0/12)
- BAG3 : autosomal dominant distal hereditary motor neuronopathy 15 (OMIM:621094, 0/8)
